AT5G52660 binding targets (part 2 of 2)
Arabidopsis thaliana, Plant Cistrome DAP-seq (O'Malley et al. 2016)

Family: MYBrelated
Product: Homeodomain-like superfamily protein
GEO sample: GSM1925520
Assay: DAP-seq on PCR-amplified, unmethylated leaf genomic DNA
Peaks: 15533
Target rule: peak summit from 1,000 bp upstream to 200 bp downstream of the gene start

Genes with a peak near their start, continued:
AT5G67488, AT5G48900, AT4G31040, AT4G21660, AT5G66710, AT4G10130, AT3G02460, HAT22, CYP709B3, AT1G02770, AT4G35720, AT4G33830, SK9, CYN, AT1G22010, CAX2, AT1G74929, AT5G20950, AT4G16230, AT5G46550, NF-YC5, ATPK7, AT4G39190, LRP1, AT4G27657,
AT1G52342, AT1G27550, KCS12, AT2G05540, MES17, WR3, AT3G47680, AT3G47020, ZIFL2, AT1G74470, ATG13, AT4G29200, AGL43, GSTU1, OEP16-1, PAB2, SUC2, AT4G26030, AT2G17785, AT5G52380, AT2G28590, PLP3a, AT5G62910, AT1G09680, UPP,
ASAT1, IGMT4, BIR6, AT5G02940, BGAL7, HSL1, AT1G33020, ABCG2, AT1G45165, AT1G30710, AT4G00238, AT1G22750, AT4G10150, AT5G38550, AT3G01960, AT5G45910, AT4G18660, AT2G38180, AT1G29580, AT5G44830, AT1G69825, BPM6, KRP2, GRP9, AT4G08035,
AT1G53050, AT3G23060, AT5G54970, AT2G44250, HMA2, EXO70A2, TCP5, AT1G47810, GRP16, AT1G06470, GGP1, PORA, HMT3, AT1G77600, AT1G19160, AT5G45440, AT2G17723, AT1G75640, AT5G61290, AT5G23870, APRL4, RPM1, RABA6a, AT5G52975, LBD25,
AT2G35850, AT3G24750, CBL2, AT1G07440, GRP14, AT3G05193, AT3G59923, AT5G49380, HOS3-1, AT5G40810, PBP1, AT3G01940, AT1G18850, AT1G34060, XRN4, AT3G59180, AT1G06860, AT4G32800, AT5G42510, AT5G09450, PDAT, P5CS1, AT3G62160, AT1G46840, XCP2,
ATL9, AT4G15080, AT2G15260, GATA20, PRR3, AT5G25310, AT4G31470, AT3G03440, AT5G38350, AT5G60548, AT3G16560, MT1C, GSR 1, AT5G06660, AT3G60961, AT5G22270, PAB5, NAP5, AT5G21940, AT5G22560, SBE2.1, AT2G21237, CPN60B, AGL18, AT3G25400,
AT2G37480, PUX4, AT5G01225, AT1G34575, AT1G60820, PUM11, AT4G11590, UBC1, APO4, SDG21, SAC8, FRD3, AT3G06970, AT1G21680, WRKY61, CPSUFE, BNQ2, ZAP1, AT1G51355, MIR169i, AT5G08630, AT5G26262, AT2G42660, AT1G49230, AT3G62499,
AT2G40760, ARI15, PP2-B2, NF-YC7, HSBP, AT2G41670, AT4G37175, RAN4, AT2G35250, AT4G23510, AT2G20740, ERD3, NUDX14, AT5G41400, RHA1A, AT1G72110, GH3.4, AT1G72270, AT1G49330, AT3G42550, AT4G29440, AT2G33705, AT5G53905, AT5G09620, AT2G46910,
AT3G58960, AT5G15780, AT3G20640, AT2G11522, PRMT11, DAZ3, AT1G48330, LBD7, AT1G68260, AT2G46192, AT3G62010, AT2G37050, TOM20-3, AT1G24040, NAC047, AT4G13030, AT2G32280, AT4G30540, ENGase85B, AT4G17850, SMZ, BGLU6, AT4G35110, NADK1, AT4G05380,
AT1G52710, CSLB03, AT1G19460, VEL2, AT5G07670, AT1G07901, AT5G41110, AT4G12220, AT3G61680, UBQ10, AT5G49140, OPT2, AGT3, AT3G11800, AT5G39581, AT1G65950, AT5G38100, AT2G47870, AT3G09100, AT5G22150, AT5G07940, AT3G10120, AT2G47280, AT5G49120, pBRP2,
AT2G04080, AT5G23840, PAPP2C, AT1G52720, YUC1, CYP706A3, AT2G37195, SUVH4, AT2G12400, AT3G55190, AT3G46470, AT4G33480, AT4G32342, AT2G47550, AT3G21970, AT2G05510, RNEE/G, WRKY12, AT2G35387, ACBP5, TPS4, AT1G69572, FRA8, AT4G31620, BLOS2,
AT3G06410, AT1G19650, AT1G61105, CKL2, DOF4.4, STZ, PDLP3, WDR55, PUP17, BIR1, AT3G50140, AT1G63720, PP2-A4, CYCB2;3, AT1G28610, GulLO7, AT5G11840, IGMT5, AT5G48320, CRY2, CRF10, AT1G33760, AT5G26610, AT1G19410, AT4G00390,
AT5G41330, AT1G75140, AT2G29670, DOT5, AT1G10140, AT1G01660, AT4G34588, ATG18B, AT5G07630, AT1G65295, AT1G36320, AT4G35837, RHA3A, AT2G20595, CYP71B25, AT3G21470, AT4G27610, GASA5, KT5, AT1G78995, AT3G24535, GLP4, CYP71B11, ASG1, AT5G24180,
OBP4, AT3G13410, AT2G33620, AT2G21195, AT5G42146, AT5G59020, MIR416, AT5G51610, AT4G01670, AT1G75180, CYP86C4, AT1G32860, HVA22G, MIR778, AT4G22390, SUS1, AT1G35340, UGT75B2, TRM22, AT4G12900, AT4G30090, AT2G46662, MEE14, AT2G39920, AT2G37610,
SDG11, AT1G33970, LCR35, AT1G74830, ARO4, RFC3, GTR1, AT3G08650, AT4G28770, AT2G24810, AT1G22790, JAZ8, AT1G15590, OTLD1, AT5G13950, AT1G35830, CLE12, HSC70-1, AT1G59885, AT1G19170, MES10, PS1, ATPMEPCRC, ACT4, AT1G27090,
AT5G57720, ORC3, AT4G11985, AT2G14835, AT1G12790, AT2G13623, AT1G31220, CYP94D2, AT3G01160, BZIP49, NERD, AT2G36950, AT1G56300, AT2G24800, TFIIB, AT4G36590, AT2G40113, AT3G06480, AT1G24440, AT4G12230, HSFA6B, AT1G64150, AT3G10780, DMT2, HDA15,
LCR31, AT5G26250, PLT1, AT5G37150, MES18, AT3G13062, AT4G24050, AT3G59480, AT5G56670, AT1G04700, PWD, AT5G37280, AT4G17210, SYP41, AT1G13670, AT2G15740, PGL2, AT5G48750, BR6OX2, U4.2, AT1G35040, CYCT1;3, MYB78, AT1G65550, AT4G24644,
STP2, SBT1.3, GATL7, AT5G59350, TPR13, AT1G77660, AT3G21945, AT4G19480, XIP1, AT5G10625, AT1G31835, AT3G50270, AT2G02410, PTF1, CKB1, AT5G07850, AT5G52840, AT1G10660, AT3G62110, AT3G17140, AT5G23360, AT2G44390, AT1G50160, UGT84A3, PDLP8,
AT1G13810, AT3G60805, AT3G43670, XT2, AT5G46720, AT4G35820, FNR2, AT3G26511, AT5G17850, AT1G45229, AT5G50000, AT1G11990, AT5G65660, AT5G62110, AT2G18320, EC1.3, NRPD2B, AT2G32130, AT4G34140, DREB2C, AlaAT1, AT2G01023, AT1G29730, AT5G52880, AT5G57400,
MIR397b, AT1G12000, AT4G36530, AT1G42980, AT5G16610, AT3G49070, CYB-1, AT3G56891, AT3G58610, IPT5, SYP23, AGL81, AT2G36325, AT1G52860, MYB105, SUP, EXLB1, AT3G01310, AT1G17540, KASI, TOE3, AT5G62560, AT4G11970, CDS5, CESA9,
AT3G52302, AT1G26590, AT5G65207, MEK1, AT1G70650, AT1G61097, CYCB1;5, AT4G19980, AT3G04010, CYP71B26, AT3G53930, AT1G52510, AT4G29370, FIP1, AT2G41200, ETFALPHA, AT2G19420, AT4G09120, AT1G65690, AT1G36920, LHY, DEAR2, AT2G38150, AT1G53366, AT1G68552,
AT3G46630, AT5G24880, AT1G13160, ATK3, MUB2, AAE16, AT1G64420, FZF, AT1G77855, BBX28, UTR1, RAV2, AT5G39010, DRP4C, PFK3, UGT78D3, AT5G66180, TTN7, AT3G21650, AT4G22990, ABF1, AT2G04860, AT4G29110, AT2G24600, AT5G41430,
ECA4, AT5G08750, AT2G03913, AGL21, MPK5, AT5G22780, AT1G50040, AT5G44582, AT4G30680, SMP2, SGS3, AT1G69650, AT2G27950, AT2G16490, AT1G03640, AT2G26050, AT2G44770, AT2G24340, GUS3, AT1G28950, AT5G12960, AT3G09490, PGL5, AT4G24140, AT3G25950,
ATG2, HTA7, AT1G32030, CM3, AT1G48540, TXND9, TUB4, D27, AT3G54060, AT3G66654, AT5G57170, AT1G76590, AT3G53990, AT5G03890, PR5, AT2G24030, AT1G59790, AT1G50060, AT1G52191, emb2386, NLP7, AT1G73940, AT5G54930, DWF1, AT2G01330,
HOL2, AT3G16510, AT1G68920, AT2G37990, CYP78A7, BUB3.2, AT2G21430, AT5G15120, MYB24, WRKY14, AT1G56400, AT2G34140, ACC2, TOP1ALPHA, EXLA3, AT4G18870, AT1G27580, AT3G57400, CLE16, AT5G17460, J8, AT4G27700, AT3G56050, AT5G35200, AT4G26400,
AT3G42950, AT4G33467, DREB2B, UBP22, MPC, AT5G54215, ELF5, AT2G11891, ABCG20, AT1G67325, PEX7, RAB7A, AT1G23724, AT2G36280, AT1G11640, AT5G38520, AT2G22650, AT5G43830, AT3G21950, AT4G15060, AT4G27745, AT1G03020, AT2G46230, AT4G17486, AT1G24405,
AT1G80870, AT5G04347, AT5G61040, AT2G16620, AT2G45990, AT2G46630, AT1G09195, AT3G04485, GA20OX5, AT4G33390, AT3G30345, AT1G69090, AT2G36350, AT5G42660, ULP1D, AT4G31760, HHP2, AT3G10035, ENODL5, AT4G30240, EMB2743, AT3G18950, AT4G22785, AT3G59940, RHD4,
RTFL11, AT1G74610, LCR48, AT4G36180, AT1G71360, RIN2, AT1G74460, AT5G48595, ACR1, ESL1, AT3G18815, AT2G26270, HSFA2, AT2G33160, AT1G11210, THI1, IAA1, AT2G42835, AT2G02700, AT1G10310, AT5G23460, MMH-1, AT4G01030, AT1G49490, AT2G27260,
AT2G42460, AT4G26940, MIR780, SEN2, AT3G46170, AT2G20784, AT4G32060, AT1G72900, ACBP2, AT4G08028, ZIP8, CYCD4;2, CYCA3;1, AILP1, ASL5, AT3G45080, AT5G26673, AT5G17730, AGL82, emb1688, AT2G18560, AT3G05741, AT4G16141, AT5G66535, AT5G24610,
AT1G06700, LPP2, TPS3, AT1G02330, AT5G52882, AT5G43920, scpl28, GDU5, HA1, CARB, MIR166g, AT3G26100, AT4G25170, AT5G42530, AT2G19410, EXO70F1, AT2G30220, RR19, HCF243, AT5G23240, AT5G24205, LHCB4.2, AT2G32710, ELF4-L3, AT1G80850,
GH9A4, SK8, SP1L5, AT3G13433, DRIP2, AT4G11355, GUN5, AT1G17780, FIB4, CYP71B38, MSBP1, scpl48, AT2G42040, AT5G46010, CHLI1, CID5, MYB73, PERK6, LWD2, RABC2b, AT1G06100, AT2G32315, SCRL18, ACD11, AT4G14260,
PKP-BETA1, AT1G42710, CYP724A1, MPK7, AT5G20060, AT3G21351, PP2-A7, AT3G43430, AT4G10500, AT2G17845, AT2G37700, AT4G39404, AT5G56480, RMA1, AT1G56612, PRR5, AT3G44070, DEG4, AT1G14460, AT3G30380, SCO1, UMAMIT43-psi, PBL1, AT1G20250, AT1G12030,
TUB1, AT5G16430, AT3G14200, AT1G65150, AT5G26290, AT5G22860, AT3G15720, SNC4, AT4G18680, PIFI, FUR1, PYL1, IAA5, AT1G19990, AT1G11145, AT4G16920, AT1G16960, AT1G27110, AT2G43871, AT4G10680, AT3G29152, ACA8, PFK7, AT5G54320, AT1G61795,
NAC077, SLO1, FLA20, AT3G21490, AT3G01313, AT2G15340, AT5G24070, AT4G21323, AT1G14020, AT1G69100, PMR6, DIN10, SCL21, VND7, MCC1, AT4G22770, AT3G45242, AtRZ-1c, AT3G62570, AT1G76140, AT4G36430, AT3G28270, AT1G34280, AT2G10014, UBP1B,
AT1G32650, AT2G18670, AT1G17500, AT5G56940, MPK14, AT2G44798, IAA6, AT5G59100, AT3G05130, AT5G48680, AVA-P4, AT2G47440, AT5G39600, ATHAL3B, FHL, AT4G30390, AT1G72855, AT5G59500, AT5G62576, AT1G64470, LCR56, PDF2.1, RR16, SAMC1, AT5G66580,
AT4G17215, AT5G03310, AT5G44730, TOC1, CCR2, LPPepsilon2, TPS21, AT5G27530, AT1G31950, AT3G15960, AT3G11395, AGO7, AT5G24650, LOH2, AT1G04625, ADF2, AT5G19250, AT1G53710, AT2G40280, BBX8, CNX2, AT4G24320, AT2G47880, AT3G13140, NAPRT1,
AT3G16310, PERK10, Z-ISO, AT1G74620, MAPKKK21, ALN, GLE1, AT5G67130, AT4G34950, AT5G25000, AT1G72130, AT3G43930, BGL2, AT5G10070, AT2G23390, AT1G76670, ENDO4, AT1G29100, UGT76E12, EXPA25, LTI30, MIR828, AT3G04545, AT3G10240, AT1G36675,
AT5G26617, AT2G34030, AT1G03350, PAPS2, AT4G34920, AT2G24250, MIR171a, AT2G43310, AT3G28990, AT3G45480, RFL1, AT-HSFB2B, AT3G13420, AT5G14550, SPK1, SYP42, AT4G13790, APS4, AT3G59620, ZIM, PLS, AT2G40130, LHCA2, AT5G65610, AT2G24420,
AT3G49550, LEA18, AT1G10657, AT5G25400, AT5G01880, MIR870, AT1G57777, AT4G13040, LHCB2.1, SPL15, SEX1, AT4G16105, AT5G36260, CUC1, AT5G08240, AT3G02630, AP19, EXO70E1, BSK10, CYP96A10, AT5G16486, TAR1, CRCK3, CAM7, AT2G38390,
SEC6, AT2G43550, AT3G14560, MIR777, AT2G33830, MHX, AT1G66460, AT4G19180, AT5G38960, AT2G29995, AT1G69450, AT1G65090, AT5G59700, AT1G66020, AT2G36470, AT3G24690, AT1G79470, AT5G02000, AT5G41680, AT5G55055, AT3G02670, BSK5, AT4G18450, DXPS1, AT1G02760,
ARI9, BLH5, AT5G53150, AT3G54580, FIB, AT1G23140, AT3G05640, AT5G53045, AT1G02540, AT5G12236, AT1G24210, ATPI4K ALPHA, AT5G38290, AT3G23330, BEE2, AT5G26990, MIOX2, AT5G55132, PCL1, DA1, AT3G29075, GAMMA-VPE, AT3G56260, APP1, AT3G10930,
AT1G59833, AT1G15620, BBX13, AT4G31310, AT4G01240, A/N-InvF, AT1G02290, RST1, AT5G24620, AT2G38510, AT5G38260, AT2G42910, GPT2, scpl18, AT1G53370, AT1G34580, AT5G41670, AT2G40008, ATXRCC1, AT4G24420, AT5G43401, AT3G45710, AT2G31040, AT1G75190, AT5G38510,
AT4G08850, AT4G27100, AT5G18780, AT1G54740, GER3, UGT80B1, VATG3, AT3G28640, NRPD2A, MIR159b, FAD5, AT5G03250, AT1G31760, AT1G80780, CYCD4;1, FTSH6, AT2G46572, MIR398a, AT5G23550, AT5G06990, AT1G29357, AT5G49640, AT3G01030, NET2C, AT5G66558,
CLV3, AT4G34500, AT4G13100, AT1G16840, AT5G18037, HRS1, AT2G34280, PnsL1, RLP54, LOX5, AGO10, GT18, ELF4-L4, AT5G52790, CDC27a, AT2G43320, GLR1.1, LCR75, SNZ, SLP2, AT2G30032, BASS2, AT1G64850, WLIM1, LGT8,
AT1G10590, AT4G12370, AT4G02370, LON3, FUT3, SEX4, AT2G32110, LBD23, GPT, AT1G58390, CHUP1, PPI2, RALFL30, AT4G22235, AT5G03930, MIOX4, AT1G70200, AT4G19430, TBL20, AT2G16594, CRF2, AT3G56580, AT5G22700, RAPTOR1, AT4G23870,
AT3G21338, ATMYC1, ERF5, AT1G71140, AT4G23050, AT2G34010, MEE18, AT1G22570, COL9, AT3G10030, AT5G35120, EGY1, AT1G48430, AT4G03292, AIF1, PIA1, ENODL18, AT2G05500, AT2G37140, AT5G37420, AT2G44290, AT2G01810, RPL15, AT1G63105, Prx37,
emb1427, AT3G28715, LSM1A, AT2G20142, DOF4.5, AT2G37420, AT3G01930, AT4G14103, RbcX1, AT1G46554, LARP6c, RALFL12, MAP18, AT2G42710, AT4G33625, D6PK, AT2G14110, ARP, CYP705A2, GRXC2, AT5G42910, AT3G25060, MIR396a, CEV1, AT2G27385,
AT5G62730, AT5G64250, AT4G08190, AT3G13594, AT3G02250, AT1G08032, NCED6, AT1G20823, BGAL16, AT1G26320, AT1G07650, RALFL32, AT4G15610, AT2G29370, PUP1, RING1B, AT1G66320, AT3G54680, AT4G12432, AT5G39000, AT2G19360, RHA2B, AT3G52480, AT3G15578, AT2G40310,
TS1, AT3G59170, MSRB7, AT1G28305, AT4G31895, NET4A, AT5G41992, AT5G40470, AT5G67411, SLD1, PRH75, AT4G23460, FK, AT2G14700, AT1G74490, AT3G61198, AT4G22820, CAT1, WRKY56, AT5G25280, YAK1, AT4G20362, AT5G46260, AT3G54750, AT5G40140,
PAP6, AT1G12805, AT4G14020, EXL2, AT5G30495, AT3G17230, LCR43, AT3G14172, SYNC1, AT5G20180, AT4G26390, AT2G30720, HCAR, GCT, GN, AT5G51680, TPS8, AT3G24040, KNAT4, BT5, AT1G62970, AT3G60318, DWA1, PCR1, APD1,
PAP11, AT3G28370, AT5G55770, LpxB, AT3G04760, UGT74F1, AT1G21810, AT5G25490, AT1G61670, AT1G12800, AT2G37530, GSTU10, AT4G31280, AT1G13190, SPL14, NRT1.8, NLA, AT5G26670, AT1G10090, AT5G49130, MIR395e, AT3G20450, LETM1, AT2G40081, AT1G52680,
WRKY11, AT3G17261, GDU3, GRF13, CYP87A2, AT5G46810, BGAL10, AT2G04500, AT1G15125, AT4G34550, AT2G15960, AT2G40560, AT5G51590, XTH9, LSH1, mtACP2, AT1G80510, AT1G35035, GrxC5, AT3G47840, AT1G51910, VDAC3, AT3G28880, AT5G49870, PEI1,
SVR7, AT2G22942, AT1G74150, AT1G71810, AT2G35430, AT1G29025, AT1G76190, BRL3, DHS1, AT4G39780, GPX6, AT4G11930, AT1G75920, MEE22, MEE51, IQD31, AT2G15860, AT5G25270, AT1G23530, AT2G22120, AT5G17000, AT1G33930, IAA16, WNK8, AT1G71460,
AT3G12830, AT2G34840, TMN6, SULTR2;1, AT4G29240, RL1, PFK1, AGL53, FPA, AT5G52020, AT5G18525, AT3G10460, AT4G11040, AT5G16040, AT2G44400, CDR1, PKp3, AT1G12960, AT1G47280, AT2G36695, GRIK1, AT3G18720, CML23, WCRKC1, AT1G26090,
VGD1, AT4G11770, AT3G17560, AT1G80450, VPS2.1, AT4G21250, ATPD, HSP1, AT5G10750, AT2G02490, QRT1, AT2G36090, DML3, TLP1, MUM2, AT3G50940, LSP1, WRKY54, EMB2016, RGXT3, AT1G72120, AT1G78840, AT1G53635, AT1G54420, AT2G04750,
AT4G17720, FAD2, AT1G59550, DHS, AT5G26360, AT3G42970, AT5G27690, WIP2, GRF2, AT5G02210, LCR1, G4, CYP76C1, AT5G59450, AT4G14820, AT5G63070, AT1G49580, AT4G26385, BBM, AT5G52330, AT5G24680, CcdA, AT1G54920, APC2, AT3G13670,
AGP31, CHR34, PUM12, FAR8, AT4G17940, EMB3137, AT3G26855, AT3G26630, SERK5, MT2A, XLG2, ARO3, AT5G16380, AT1G22670, AT5G02530, AT5G54460, CYP83B1, AT4G17860, PSAO, ADF5, LCR76, AT5G25420, AT1G73066, AT4G22090, AT1G16515,
PYL13, AT3G25410, AT5G08390, AT2G33280, CYP97A3, PIL2, AT2G29040, AT3G46400, AT4G15640, AT1G47410, CYP78A10, CRCK2, AUF2, AT1G21835, AT1G50000, SBT4.13, AT1G02300, AT3G22345, AT4G29250, AT2G28040, PME3, INT2, AT2G30945, ERF2, AT5G10060,
NRT1:2, TKPR2, ARF11, AT3G50210, AT2G19000, PECT1, MYB111, AT1G61660, AT4G30800, TPR12, AT3G48640, AT5G50010, AT4G26965, PEL1, SPDS3, AT5G08770, AT1G71450, ASL1, AT2G47890, SAB, AT5G66567, AT5G54067, AT3G48490, AT5G39240, AT4G23340,
AT5G43710, AT1G28280, ENT1, AT1G29520, AT5G44973, AT1G31090, AT5G63940, RLP9, CYP77A9, AT1G31670, AT5G40981, emb2746, BPS1, AT2G37370, AT2G32320, AT3G28321, LSU1, AT5G17190, AT2G29970, AT3G23910, AT2G42640, AT3G45920, AT3G45760, AT3G03590, MSL9,
AT1G76640, AT2G33400, AT1G47730, AAP8, AT1G32660, ALY1, AT3G12410, PUP3, MPK4, AT5G01570, LCR84, AT3G45248, AT4G13360, AT1G53233, ISA3, PIRL9, AT5G42500, ROC5, AT1G26370, AT3G62550, AT5G41810, AT4G14240, AT4G10200, BFT, AT1G45163,
AT3G48346, AT4G26910, SFP1, AT3G60180, AT3G07550, AT2G31140, AT4G33070, SCPL34, AT3G51325, AT1G35461, UBP26, AT1G50970, AT5G45690, PIP5K9, AT1G66310, MYB3R2, DEG1, AT1G19620, AtPOT1a, AIR9, GAUT4, AT5G08110, AT3G46700, RHB1A, AT2G01300,
AT4G18520, AT4G28840, AT3G04184, AT2G33510, AT2G35384, AT1G17940, AT5G43260, AT3G19430, SOS3, RER1B, SNI1, VDAC1, MEE66, SPL3, CYP76C6, RABA5a, LUL1, AT5G11425, CCD8, CYP705A25, IMPL2, BGLU27, AT2G21810, AT2G29628, NOGC1,
SDIR1, UBQ14, DOF4.7, CP12-1, AT1G26410, AT2G46060, NIG, AT4G00070, QUA3, AT2G42350, AT5G40316, FRB1, AT5G08430, AT1G50470, AT5G02950, CSLC12, CKX2, AT2G17710, AT2G04090, AT5G39120, AT2G23970, PEL3, BG3, AT2G37890, AT2G22660,
MAM1, AT5G41690, AT1G68490, AT5G46460, AT4G30880, AT2G38250, AT1G63560, AT2G02680, AT5G33421, GLR3.4, DFL2, AT3G61840, AT5G36130, AT3G25240, AT1G05562, AT3G58390, ALL1, TPX2, UBC4, AT5G37470, RALFL25, AT4G05150, AT3G15440, AT4G33930, ARC3,
DIR5, DECOY, AT1G05970, MET1, AT5G12280, AT3G05746, AT3G20300, AT2G16460, AT3G13061, AT3G55020, PLE, AT4G30650, AT2G40980, AT1G04830, AT5G38620, MC6, AT3G16940, AT2G04925, NAC099, GGH2, AT1G01390, AT3G45500, AT3G58690, GAE4, AT1G07680,
SK 11, AT3G03570, AT3G24460, INVH, MEE69, AT2G35345, AT5G16453, AT2G40390, AT3G62350, AT5G25360, AT4G04972, MEE34, AT5G65445, AT1G52857, ABS2, AT4G23730, AT2G13510, SCRL20, AT2G45730, AT3G59300, AT1G57770, scpl21, AT4G23720, HA7, AT5G12300,
PLC4, BIP1, WNK9, AT3G11690, AT5G03490, HB32, AT3G59350, AT5G57650, PHT1;2, AT3G33530, emb1211, VLN4, AT5G25210, AT3G56720, AT5G55508, ADT4, AT4G24973, AT2G26790, NBR1, PnsB2, AT1G78010, SDG4, AT1G03710, AT5G67290, AT3G07025,
AT1G60060, AT5G07620, CKS1, PGSIP5, BRH1, AT5G61890, AT4G39361, AT5G15110, AT2G18540, SYP31, AGL80, AGP7, CYP704A1, BGLU9, AT3G43710, AT5G56368, AT2G14692, BSK2, AT1G12170, CRK37, GPAT6, AT1G50340, AT1G01400, KAN3, AT5G04045,
AT2G28680, AT1G70640, SS4, AT5G16680, RBL, AT1G20750, AT2G29360, AT5G49170, AT3G61500, AT1G70880, AT3G24615, AT3G19330, AT1G51055, MAN5, AT4G36770, AGL93, ROPGEF1, GID1C, AT3G22961, AT2G40110, MLP329, ML4, AT3G56320, AT1G49900, AT4G36600,
AT1G56270, AT4G00895, LOX2, AAR3, AT4G28420, YUC6, AT4G18080, AT3G49510, AT2G03380, AT5G52450, AT3G55252, AT3G17152, AT1G49840, AT5G22960, RR22, CRF3, AT1G63480, IQD28, NAP12, AT3G07460, AT1G09550, AT3G49890, XBAT34, AT1G29180, SGT1B,
AT5G15400, SSL4, MYB59, AT1G20795, AT1G16940, AT4G32190, PHR1, PELPK1, AT5G15030, AT2G31005, MED19A, LCR46, RAP2.9, AT3G58660, AT1G56385, FEI2, RLP42, ADSS, AT2G35260, LPR1, COR47, AT3G27900, AT2G21580, AT4G29630, AT5G61610,
AT5G42000, ALE1, AT3G22260, SRF3, AT4G32475, SUVH5, UBQ13, LHT2, AT3G28958, AT5G23575, AT3G46666, AT3G49980, OTP51, PLA2-BETA, AT1G30290, AT5G05965, AT1G61095, AT5G42232, LHCB2.3, RCE1, CK1, LCR81, AT3G20030, AT3G53910, AT3G19055,
GSTT3, AT1G17360, AT4G03740, AT1G68500, AT1G55207, AT2G33390, AT3G50123, G6PD5, AT1G18265, CPNIFS, MIRO1, AT4G13600, Hop3, AT5G44090, ACD5, EMB3111, AT1G63950, AT1G37007, NAC019, GBF6, AT2G17590, AT5G55893, AT1G48510, AT3G49551, HSD5,
AT5G12980, AT5G61710, AT5G37890, SCL33, AT2G02720, UBC3, MAX2, AT3G20362, SCPL51, AT5G02240, GIK, AT5G18750, AT4G25150, RK3, AT5G28910, AT1G05550, MLP28, CBL9, SWN, AT1G54095, AT5G35690, AT3G12965, AT1G20870, AT3G45670, AT1G76270,
AT3G51450, AGL61, AT1G45242, PIN7, AT5G04250, EXL4, CIPK1, PPCK2, AT5G09445, AT1G54217, AT3G24700, ACX1, AT5G63690, AT2G16225, AT3G13226, AT4G14305, AT3G25600, AT3G22750, AT1G67450, AT5G14360, AT3G19035, AT1G71370, PLDP1, AT5G57040, PDX2,
AT4G37860, AT5G24210, AT2G27660, PP2-B12, APC6, CAF1, AT5G39090, AT3G61080, STS, MLP43, AT1G63660, AT5G06370, SAG24, AT1G50920, SYP121, AT3G21805, ACD32.1, ASIL1, PLC2, RALFL28, AT1G26920, AT5G27330, AT5G44450, ARABIDILLO-1, AT4G22810,
AT4G11580, AT2G47350, AT1G30473, AT5G66568, LEA7, NPQ1, AT5G25820, NEET, RPA32B, ALMT6, CRF12, TLP3, GEX2, DIP2, AT2G19980, AT3G49710, RNR1, AT3G29034, HB23, AT1G17830, AT5G33399, ADF3, AT5G55400, AT5G01365, AT5G46600,
CYP96A8, TPP, AT2G42365, AT5G50500, TPR5, AT2G45850, AT1G13360, VGT1, CYP81F3, MIM, AT5G07625, AT1G78730, UGT76D1, CPK22, AP1, RVE2, AT2G16005, FTSH1, AT2G22030, SAP7, PUM7, AT2G19050, PUP6, AT2G03460, AT4G00124,
RL2, AT3G02610, TLP7, UBC17, AT5G58830, AT1G75560, AT3G61962, SP1L1, PDLP2, TRANS11, WDR5b, ABCC1, ROXY2, GR-RBP2, CRK34, AT4G33920, ATL6, AT3G47850, AT1G14010, AT1G56610, MPK19, AT5G48560, AT5G43755, SUVH2, AT2G18240,
AT4G33730, AT5G45700, AT5G41540, CIPK25, XTH30, NRPA2, WRKY18, PDE329, AT3G15450, AT3G45040, AT1G10350, AT1G50880, CSTF64, DEX1, AT1G12938, AT5G17500, AXR1, AT1G53039, SPX1, DIC3, AT5G22520, AT4G00590, FDH, AT4G38050, DFC,
AT2G23900, AT5G57565, AT5G51730, AT3G15570, SMO2-1, ECT6, AT5G07570, AT5G62830, GAE6, AT5G51570, AT5G13830, AT2G04700, BLH7, AT2G20390, FRS6, BIP3, AT5G04750, AT2G13542, AT3G15750, INV-E, AT1G68980, EMB1444, AT5G65550, AT2G20920, c-NAD-MDH3,
CF9, AT5G38270, AT3G55573, SCPL19, INT3, AT1G11160, AT2G42690, AT1G64710, GSTU26, AT2G46120, AT1G78070, FPF1, MIR169j, AT5G37030, ESR1, HVA22A, AT3G01085, AT2G30190, AT3G26560, AT3G41979, AT1G33340, AT5G62130, ACI1, CAB2, PRXCB,
PIN6, LCR6, AT4G14160, AT1G28060, AT3G57440, AT5G35910, IRX9-L, AT5G57010, AT3G19360, AT4G11560, AT5G56060, CYCB3;1, SEC1A, AT1G80570, AT4G02200, ACHT2, AT1G61350, TRZ1, AT3G22220, AT1G68430, AT2G25190, AT1G06149, ABI2, AT1G69325, AT5G24318,
AT1G70120, BGAL15, AT4G15680, NAC3, AT1G19530, AT1G79529, AT3G54470, AT3G17400, MSS1, PLP3b, AT3G48970, AT3G45740, AT3G45525, LAC14, PRS3, AT5G36240, AT4G01575, FTRA2, AT4G16680, NPX1, HCF101, AT5G45450, AT1G63580, PTR3, AT5G61920,
PEX12, MSRB3, AT1G80400, AT5G07040, MED10A, SYD, PLP4, AT1G26610, AT4G12760, CSY2, ALA1, AT1G07400, AT4G33540, ALDH10A9, AT1G79640, AT3G58250, CPK4, APT2, AT4G24030, AT1G72070, IREG3, AT3G11780, GSTF9, PP2-A2, AT1G15890,
ATIM, AT4G22666, ADH1, LFY, AT1G31110, AT1G44094, AT2G27780, TTN1, TPX1, RHA1B, AT2G24350, PBG1, AT3G21680, AT3G51700, AT3G51090, AT5G35698, AT4G31640, AT1G21660, NACA2, RS31a, HIPP21, AT4G37710, AT4G30690, BCAT-1, AT4G22800,
AT5G46013, AT5MAT, AT5G35540, AT3G25120, NTH2, AT4G10430, AT5G15190, AT1G20910, CAT6, TT4, TOM2A, CIPK16, AT1G72090, AT2G23093, AT5G04550, PNC2, MGT5, AT5G18770, AT5G13600, AT1G03050, AT2G39040, AT4G24780, AT4G18850, AT1G03687, AT3G05050,
AT1G70110, FER, AT4G19970, ADT5, AT1G11220, SCRL5, AT3G49630, LCR72, YUC4, ADNT1, MIR865, AT1G52140, AT3G04440, FC1, SCRM2, AT1G21090, XRN3, INT1, NHL25, AT5G03030, AT2G19260, AT3G18150, MOT1, AT4G13445, RPK1,
AT3G19274, AT1G47610, TUB2, AT5G26260, PREP1, AT4G26670, AT5G55056, SULTR3;5, AT5G40348, AT2G21210, AT4G27130, AT2G34200, AT1G14260, AT2G42340, AT2G16050, CYP89A9, AT5G10950, SNRK2.9, VIN3, AT4G25433, AT4G19160, MGP2, VTE5, AT4G35840, AT1G73655,
AT5G47300, AT3G04650, AT5G23910, AT5G62280, RAB18, AT3G49560, LARP1c, AT5G11610, SCRL7, AT1G31935, SHB1, CIPK21, AT2G14390, AT2G23690, AT4G18310, AT3G51265, ML1, AT3G19320, MYB30, AT5G27970, AT1G20950, AT5G25440, AT2G31390, AT1G65352, TBL39,
MYB43, ERF13, SK1, KNAT3, LYC, AT5G08500, IP5PII, AT1G25472, F3H, AT4G14170, AT5G63340, AT3G54730, AT1G35617, AT2G21120, AT2G06090, AT1G02600, AT4G30670, AT2G26800, AT5G13880, PIN4, ACR5, BLH4, ATS1, AT4G14815, AT5G54990,
SP1L3, AT1G56380, AT1G03022, AT3G19560, LSU3, AT4G34412, MUB4, AT5G02580, AT3G58050, PROPEP3, PHYC, AT2G36110, AT1G47470, WRKY25, SIP2, AT3G27210, AT2G36410, AT5G59950, PDF1.3, RLP25, ACS, AT4G40065, SKdZeta, AT2G36630, AT5G18040,
AT4G29654, CRK19, GLYI8, AT3G11825, CYP79C1, AT3G57620, AT4G05170, AT4G14230, AT4G31110, AT4G15775, AT3G06665, AT4G09840, AT4G29700, ABCG16, AT4G00170, MOS14, AT5G06220, AT4G19550, GAD2, QWRF8, AT1G45230, AT4G22592, AT2G22345, AT3G22421, AT3G56390,
mMDH1, MIR779, OZF2, FBH4, NUB1, RCI3, AT1G55690, MYB41, MES7, MAML-4, ATG8D, AT5G05070, AT3G04490, AT4G36510, AT4G35510, AT3G29000, AT3G58730, RIN3, AT3G01260, AT1G72080, AT3G55870, AT1G24220, BGLU40, AT1G31050, AT1G55760,
MEE4, RD22, AT1G67470, GGT4, AT3G56130, AT2G06020, SNRK2.2, AT1G27480, AT4G18000, AT1G54775, AT3G01202, ABF2, AT3G03560, AT5G03837, AT4G12500, AT2G21130, RABG3d, AT5G15980, AT5G50310, LZF1, AT2G40660, LDOX, NSP1, AT4G18501, AT3G09670,
AT2G12900, AT4G37220, AT1G34844, sks18, MAP65-9, ERA1, E13L3, AT2G28720, AT4G13180, AT5G53590, AT5G08690, LCR73, AT2G15440, AT2G30450, MIR858a, AT1G30280, NHX2, SCRL10, AT1G26665, AT3G46020, AT3G23650, AT5G66530, AT2G02870, P1R1, SMAP2,
AT4G32000, GPX2, AT3G28020, TBL12, AOX1A, AT3G06145, AT3G06000, ERD15, LUG, MKS1, AT3G56030, AT2G12935, AT2G17442, LIP2, AT2G43300, CYP706A7, AT3G10980, COPT3, CYCT1;2, DAL1, AT1G52750, AT1G03230, AT3G43520, DNF, AT2G24480,
GRF6, AT1G17665, IDL4, AT4G28775, AT5G57410, AT2G25355, AT2G17525, STR18, LEJ1, AT5G22670, AT5G19350, AT5G42223, AT3G01170, CYSB, AT1G20030, CYP76C2, AT1G52780, AT1G70630, AT5G24260, CBL8, AT5G03995, AT4G20200, AT5G13920, AOS, AT5G13230,
MPK1, FZR2, RIP5, AT2G32520, CPK29, AT5G47310, AT5G49015, MIR169e, PP2-A12, SEC61 BETA, AT5G50930, ALIS5, TET4, AT1G34220, GC1, AT5G66562, AT4G23040, AT2G09970, AT3G22142, AT5G57655, AT2G19150, AT2G34330, TAF11, GH9B10, SLAH4,
AT4G02220, AT1G31772, AT1G48010, PrfB3, AT1G10280, SK18, AT3G05220, AT3G58540, AT4G30370, AT1G30740, AT3G23860, ABCG32, AT2G46550, ARP8, AT3G01311, AT5G65300, AT1G64430, AT2G25770, RL3, SOB5, AT4G15740, AT2G43600, AT1G64100, AT3G04480, AT4G12750,
AT5G50361, WUS, AT2G47120, EXL5, FMO, AT5G56200, RHS17, PS2, AT3G05440, AT5G64400, AT4G05260, AT3G55540, AT1G11925, ADL6, CPK13, SAUL1, AT4G25980, NAI2, AT4G19080, BGLU28, AT3G01860, OST1, DPE1, NF-YA10, AT4G12290,
UVR8, AT2G28220, COR15A, AT3G48745, AT4G13780, AT1G30920, AT1G14250, AT3G23270, AT4G27090, KCS8, AT1G30800, MS2, AT2G19146, AT4G38380, UBQ3, AT4G32285, AT3G42150, AT2G21340, AT3G11860, AT2G25450, AT4G31050, IMS2, ABCA11, MIR319c
